Organism: Homo sapiens
Source: Harmonizome dataset PFOCR Pathway Figure Associations 2023
Set type: pathway

Genes (12):
BID TXNIP INHBB FOXO1 BCL6 SERPINB2 ATF3 NFIA BAX NR4A1 BTG2 NPAS4

Gene list: PMC2948541__F5
Synaptic versus extrasynaptic NMDA receptor signalling: implications for neurodegenerative disorders (Pathway Figure Optical Character Recognition, )
Study: PMC2948541
Link: https://pfocr.wikipathways.org/figures/PMC2948541__F5.html
